# MAP3K21 (mitogen-activated protein kinase kinase kinase 21)

Organism: Homo sapiens
Source: KEA3, GTEx.coexp library
Content: genes co-expressed with the kinase across GTEx samples

Co-expressed genes (300):
GP2, RAP1GAP2, TMEM238, PPP2R2D, NR5A2, SLC67A2, ZNF33B, C11orf52, SLC44A3, LINC02347, SND1, OCLN, TMEM51, CELA2B, REG1A, SH3YL1, SLC41A2, GPR119, RFX6, LINC00671, ARFIP2, PARD6B, CXXC1, RASEF, ZNF69,
OR10G4, PALM3, MUC6, ARHGEF38, SIDT2, CELA3B, CLDN10, SLC30A2, NPHS1, SEL1L3, GSTA2, TMEM97, TMEM51-AS1, SPSB4, SYCN, PNLIP, ZFPM1, ODR4, TPRN, SLC30A8, TRIM50, FOXA3, LINC01829, CHDH, PRDX4,
CTRB2, LGALS2, ELMO3, AQP12B, SSR4, RBPJL, CFTR-AS1, XYLT2, SEC61A1, PRR15L, IQGAP2, FBXL8, RWDD2A, HOOK1, HID1, PLEKHJ1, PGM3, CTRL, SLC4A4, CELA3A, CELA2A, GIPC2, CGN, G6PC2, CELP,
PSMD6, HEATR5B, TTC17, SEC23B, CCNO, CCDC186, CRB3, GVQW3, SERPINI2, GPR39, CBS, CREB3L1, LINC00339, ERP29, EDEM3, OR6M1, HSD17B8, GATM, AKR7L, DERL2, SRPRB, TMED11P, TMEM125, KLK1, CDH1,
PGAP6, PNLIPRP1, BHLHA15, PLPP5, SEC61B, LINC01942, CNNM3, PRSS3, GLP1R, MECOM, GALNT7, RNF186, SLC3A1, A4GNT, TMED6, SYVN1, LGR4, SLC43A1, GPR150, IFT20, GMNN, BRSK2, UNC5CL, BAIAP2L1, KCNK16,
FAM174B, SPAG4, EPB41L4B, TRHDE, ERN1, GNMT, TM7SF3, GUCA1C, OGFOD2, TECPR1, P4HB, UBE2R2-AS1, ONECUT1, ERP27, FAM221A, AMY2B, KIF12, CTRB1, UBA5, CTRC, PYCR1, LNX2, PDX1, MNX1, DNMT3B,
TIMCC, EIF2AK3, DLG3, PRSS1, SMIM22, CUZD1, PDCD4, HOMER2, GCG, CMTM8, TMEM163, OR6T1, PTF1A, AQP12A, CAPN15, MARVELD2, EEF1AKMT3, TDH, TBC1D30, ALG2, ALG5, RRBP1, OR4D5, CPB1, LLGL2,
POLR1D, MISP3, RASSF7, CPA1, KCTD14, PDXDC1, SSR2, TRIM74, VWA2, FBRSL1, GPRC5C, NRG4, VPS51, MNX1-AS2, SYBU, TEX11, SPINK1, AQP8, PSEN2, LMF2, SEL1L, FAM3B, FUT1, SUCO, PRSS16,
MATCAP2, SLC25A5, REG3G, ALDH1A1, C9orf152, ANKRD62, SEC16A, TPST2, P2RX4, AMY2A, ICA1, PKHD1, MGAT4A, PLXNA2, ENKD1, STARD10, SGSM3, KRTCAP3, STX19, CEL, AKR7A3, COG3, SCTR, RASSF6, FKBP11,
ARSL, ERICH5, IL22RA1, LINC02532, CPA2, CATSPERB, AP1M2, TOX3, C1orf210, XBP1, MUC1, PHETA1, LINC00261, CCKBR, CCNC, LARP1B, CFTR, INS, EPN1, CLPSL2, SLC44A3-AS1, LINC00543, COMTD1, CLPS, PDIA2,
TMC4, DCDC2, TM9SF2, ERO1B, HNF1A-AS1, MNX1-AS1, SYNPR-AS1, NEURL3, PGCKA1, SERPINA4, SLC39A5, ANXA4, SERP1, KIRREL2, MYO5C, CDRT15P3, TRPV6, NHSL3, SLC38A5, ARPIN, RHOXF1P1, ELAPOR1, PRSS8, RETREG3, NAA16,
SLC33A1, FAAH2, TOM1L1, CRACR2B, FOXA2, TC2N, GPT2, KRT18, COASY, MCIDAS, SRPRA, DAP, ARSD, BICDL2, XPNPEP1, CDC42EP1, GCAT, PLPP6, LHFPL5, MOGS, SMPDL3B, LSR, FBXW12, GALNT3, PLA2G1B
